# KLF16 (KLF transcription factor 16)

Organism: Homo sapiens
Source: TransmiR v3, ChIP-seq

Level 1: binding at a predicted promoter (103):
- hsa-let-7e
- hsa-mir-101-2
- hsa-mir-106b
- hsa-mir-11401
- hsa-mir-1200
- hsa-mir-12122
- hsa-mir-12136
- hsa-mir-1227
- hsa-mir-1234
- hsa-mir-125a
- hsa-mir-1271
- hsa-mir-1289-1
- hsa-mir-129-1
- hsa-mir-1301
- hsa-mir-1302-10
- hsa-mir-1302-3
- hsa-mir-144
- hsa-mir-146b
- hsa-mir-153-1
- hsa-mir-1538
- hsa-mir-1976
- hsa-mir-23b
- hsa-mir-24-1
- hsa-mir-2467
- hsa-mir-25
- hsa-mir-26b
- hsa-mir-27b
- hsa-mir-3124
- hsa-mir-3185
- hsa-mir-340
- hsa-mir-3675
- hsa-mir-3679
- hsa-mir-3913-1
- hsa-mir-3913-2
- hsa-mir-3928
- hsa-mir-422a
- hsa-mir-4252
- hsa-mir-4257
- hsa-mir-4289
- hsa-mir-4437
- hsa-mir-4440
- hsa-mir-4441
- hsa-mir-4484
- hsa-mir-4489
- hsa-mir-4503
- hsa-mir-451a
- hsa-mir-4522
- hsa-mir-4632
- hsa-mir-4633
- hsa-mir-4642
- hsa-mir-4647
- hsa-mir-4660
- hsa-mir-4706
- hsa-mir-4726
- hsa-mir-4732
- hsa-mir-4734
- hsa-mir-4757
- hsa-mir-4761
- hsa-mir-4772
- hsa-mir-4793
- hsa-mir-5004
- hsa-mir-5093
- hsa-mir-5188
- hsa-mir-548aa-2
- hsa-mir-548e
- hsa-mir-548o
- hsa-mir-5571
- hsa-mir-564
- hsa-mir-5684
- hsa-mir-5693
- hsa-mir-5703
- hsa-mir-5704
- hsa-mir-6080
- hsa-mir-6081
- hsa-mir-616
- hsa-mir-626
- hsa-mir-6504
- hsa-mir-6513
- hsa-mir-6744
- hsa-mir-6752
- hsa-mir-6753
- hsa-mir-6772
- hsa-mir-6775
- hsa-mir-6784
- hsa-mir-6787
- hsa-mir-6789
- hsa-mir-6796
- hsa-mir-6806
- hsa-mir-6853
- hsa-mir-6859-1
- hsa-mir-6859-2
- hsa-mir-7-3
- hsa-mir-7112
- hsa-mir-7161
- hsa-mir-7844
- hsa-mir-7846
- hsa-mir-7854
- hsa-mir-8075
- hsa-mir-885
- hsa-mir-9-3
- hsa-mir-93
- hsa-mir-9898
- hsa-mir-99b

Level 2: binding at a promoter supported by high-throughput data (112):
hsa-mir-1226 hsa-mir-1236 hsa-mir-1238 hsa-mir-1253 hsa-mir-1278 hsa-mir-1288 hsa-mir-1292 hsa-mir-1302-5 hsa-mir-1303 hsa-mir-1322 hsa-mir-1908 hsa-mir-1914 hsa-mir-21 hsa-mir-2278 hsa-mir-2909 hsa-mir-3064 hsa-mir-3115 hsa-mir-3128 hsa-mir-3130-2 hsa-mir-3140 hsa-mir-3144 hsa-mir-3146 hsa-mir-3163 hsa-mir-3179-1 hsa-mir-3179-4
hsa-mir-3181 hsa-mir-3189 hsa-mir-3192 hsa-mir-3193 hsa-mir-320a hsa-mir-324 hsa-mir-339 hsa-mir-3662 hsa-mir-3677 hsa-mir-3680-1 hsa-mir-375 hsa-mir-4438 hsa-mir-4448 hsa-mir-4453 hsa-mir-4485 hsa-mir-4523 hsa-mir-4639 hsa-mir-4646 hsa-mir-4651 hsa-mir-4658 hsa-mir-4720 hsa-mir-4721 hsa-mir-4727 hsa-mir-4730 hsa-mir-4738
hsa-mir-4765 hsa-mir-4782 hsa-mir-4786 hsa-mir-486-1 hsa-mir-499a hsa-mir-5000 hsa-mir-5001 hsa-mir-5009 hsa-mir-5047 hsa-mir-5091 hsa-mir-5094 hsa-mir-548aw hsa-mir-548u hsa-mir-554 hsa-mir-558 hsa-mir-5682 hsa-mir-5697 hsa-mir-579 hsa-mir-591 hsa-mir-611 hsa-mir-6125 hsa-mir-632 hsa-mir-636 hsa-mir-647 hsa-mir-6514
hsa-mir-6516 hsa-mir-6719 hsa-mir-6741 hsa-mir-6747 hsa-mir-6749 hsa-mir-6750 hsa-mir-6759 hsa-mir-6766 hsa-mir-6776 hsa-mir-6781 hsa-mir-6783 hsa-mir-6786 hsa-mir-6797 hsa-mir-6802 hsa-mir-6803 hsa-mir-6804 hsa-mir-6805 hsa-mir-6816 hsa-mir-6848 hsa-mir-6849 hsa-mir-6859-3 hsa-mir-6862-1 hsa-mir-6862-2 hsa-mir-6866 hsa-mir-6868
hsa-mir-6869 hsa-mir-6878 hsa-mir-7106 hsa-mir-7109 hsa-mir-7111 hsa-mir-762 hsa-mir-8077 hsa-mir-877 hsa-mir-937 hsa-mir-939 hsa-mir-940 hsa-mir-942
